Organism: Rattus norvegicus
Source: miEAA, MNDR precursor

microRNAs (1):
- rno-mir-350-1

microRNA set: Pathological heart hypertrophy
